PMC8755774-41419 2021 4483 MOESM6 ESM.xlsx-genelist-Genes Up-regulated
Homo sapiens, Enrichr library Rummagene signatures

Study: PMC8755774
Set type: gene sets mined from supplementary tables of open-access papers
Resource: https://rummagene.com/

Labelled up (122):
- AASS (aminoadipate-semialdehyde synthase)
- ADAMTS7 (ADAM metallopeptidase with thrombospondin type 1 motif 7)
- ADD2 (adducin 2)
- AMOT (angiomotin)
- ARAP3 (ArfGAP with RhoGAP domain, ankyrin repeat and PH domain 3)
- ARHGAP31 (Rho GTPase activating protein 31)
- ARHGAP40 (Rho GTPase activating protein 40)
- ASB9 (ankyrin repeat and SOCS box containing 9)
- ATP11C (ATPase phospholipid transporting 11C (ATP11C blood group))
- ATP13A4 (ATPase 13A4)
- BCHE (butyrylcholinesterase)
- BPIFB2 (BPI fold containing family B member 2)
- C6 (complement C6)
- CAD (carbamoyl-phosphate synthetase 2, aspartate transcarbamylase, and dihydroorotase)
- CD33 (CD33 molecule)
- CEP85L (centrosomal protein 85L)
- CERCAM (cerebral endothelial cell adhesion molecule)
- CFAP74 (cilia and flagella associated protein 74)
- CLEC2D (C-type lectin domain family 2 member D)
- COL9A2 (collagen type IX alpha 2 chain)
- COL9A3 (collagen type IX alpha 3 chain)
- CPLX2 (complexin 2)
- CRYGN (crystallin gamma N)
- CSPG4 (chondroitin sulfate proteoglycan 4)
- CSRNP3 (cysteine and serine rich nuclear protein 3)
- CTHRC1 (collagen triple helix repeat containing 1)
- CYP26B1 (cytochrome P450 family 26 subfamily B member 1)
- DACH1 (dachshund family transcription factor 1)
- DGKG (diacylglycerol kinase gamma)
- DMKN (dermokine)
- DPYSL3 (dihydropyrimidinase like 3)
- DRC12 (dynein regulatory complex subunit 12 homolog)
- EFCAB3 (EF-hand calcium binding domain 3)
- FEZF1 (FEZ family zinc finger 1)
- FRMD6 (FERM domain containing 6)
- FRZB (frizzled related protein)
- FXYD2 (FXYD domain containing ion transport regulator 2)
- GABRA3 (gamma-aminobutyric acid type A receptor subunit alpha3)
- GABRP (gamma-aminobutyric acid type A receptor subunit pi)
- GCKR (glucokinase regulator)
- GLIS1 (GLIS family zinc finger 1)
- GPBAR1 (G protein-coupled bile acid receptor 1)
- GPR162 (G protein-coupled receptor 162)
- GPR20 (G protein-coupled receptor 20)
- GPX8 (glutathione peroxidase 8 (putative))
- HHIPL2 (HHIP like 2)
- HLA-DOA (major histocompatibility complex, class II, DO alpha)
- HOGA1 (4-hydroxy-2-oxoglutarate aldolase 1)
- HSPA12A (heat shock protein family A (Hsp70) member 12A)
- HYAL1 (hyaluronidase 1)
- IL1A (interleukin 1 alpha)
- INTS6L (integrator complex subunit 6 like)
- ISY1 (ISY1 spliceosome associated protein)
- ISY1-RAB43 (ISY1-RAB43 readthrough)
- ITGA10 (integrin subunit alpha 10)
- KCNH8 (potassium voltage-gated channel subfamily H member 8)
- KIAA0319 (KIAA0319)
- KRT13 (keratin 13)
- KRTAP17-1 (keratin associated protein 17-1)
- LRFN1 (leucine rich repeat and fibronectin type III domain containing 1)
- MAST1 (microtubule associated serine/threonine kinase 1)
- MCAM (melanoma cell adhesion molecule)
- MRAS (muscle RAS oncogene homolog)
- NEK5 (NIMA related kinase 5)
- NFE2 (nuclear factor, erythroid 2)
- NOTCH4 (notch receptor 4)
- OLFM2 (olfactomedin 2)
- PCDHB10 (protocadherin beta 10)
- PCDHB13 (protocadherin beta 13)
- PCDHB16 (protocadherin beta 16)
- PCDHB2 (protocadherin beta 2)
- PCDHB8 (protocadherin beta 8)
- PCDHB9 (protocadherin beta 9)
- PCDHGA4 (protocadherin gamma subfamily A, 4)
- PCDHGA5 (protocadherin gamma subfamily A, 5)
- PCDHGA6 (protocadherin gamma subfamily A, 6)
- PCDHGA7 (protocadherin gamma subfamily A, 7)
- PCDHGB1 (protocadherin gamma subfamily B, 1)
- PCDHGB2 (protocadherin gamma subfamily B, 2)
- PCDHGB8P (protocadherin gamma subfamily B, 8 pseudogene)
- PDE4B (phosphodiesterase 4B)
- PLPPR1 (phospholipid phosphatase related 1)
- PNPLA3 (patatin like domain 3, 1-acylglycerol-3-phosphate O-acyltransferase)
- PPARGC1A (PPARG coactivator 1 alpha)
- PPP2R3A (protein phosphatase 2 regulatory subunit B''alpha)
- PREX1 (phosphatidylinositol-3,4,5-trisphosphate dependent Rac exchange factor 1)
- RASSF8 (Ras association domain family member 8)
- RGS1 (regulator of G protein signaling 1)
- RGS2 (regulator of G protein signaling 2)
- SCN9A (sodium voltage-gated channel alpha subunit 9)
- SERP2 (stress associated endoplasmic reticulum protein family member 2)
- SESN3 (sestrin 3)
- SGCA (sarcoglycan alpha)
- SIGLEC6 (sialic acid binding Ig like lectin 6)
- SLC16A8 (solute carrier family 16 member 8)
- SLC22A15 (solute carrier family 22 member 15)
- SLC26A9 (solute carrier family 26 member 9)
- SLC9A5 (solute carrier family 9 member A5)
- SMIM45 (small integral membrane protein 45)
- SNX10 (sorting nexin 10)
- SOAT1 (sterol O-acyltransferase 1)
- SOX2 (SRY-box transcription factor 2)
- SUCNR1 (succinate receptor 1)
- SYN1 (synapsin I)
- TANC2 (tetratricopeptide repeat, ankyrin repeat and coiled-coil containing 2)
- TNFRSF19 (TNF receptor superfamily member 19)
- TOGARAM2 (TOG array regulator of axonemal microtubules 2)
- TRABD2B (TraB domain containing 2B)
- TRPM2 (transient receptor potential cation channel subfamily M member 2)
- TSPAN32 (tetraspanin 32)
- TTLL7 (tubulin tyrosine ligase like 7)
- VAV3 (vav guanine nucleotide exchange factor 3)
- VCAM1 (vascular cell adhesion molecule 1)
- WDR86 (WD repeat domain 86)
- WWTR1 (WW domain containing transcription regulator 1)
- ZDHHC2 (zDHHC palmitoyltransferase 2)
- ZFP14 (ZFP14 zinc finger protein)
- ZNF503 (zinc finger protein 503)
- ZNF569 (zinc finger protein 569)
- ZNF585A (zinc finger protein 585A)
- ZNF585B (zinc finger protein 585B)
- ZNF880 (zinc finger protein 880)
